Compounds and their targets, Probes & Drugs
Organism: Homo sapiens

PD195391: BLA (inhibitor; covalent)
PD195489: BLA (inhibitor; covalent)
PD195491: BLA (inhibitor; covalent)
PD195492: BLA (inhibitor; covalent)
BLI-489 hydrate: BLA (inhibitor; covalent)
LACTIVICIN: BLA (inhibitor; covalent); PBP1B (inhibitor; covalent)
Enmetazobactam: BLA (inhibitor; drug target); PER-1 (inhibitor); BLAZ (inhibitor)
PD228679: BLA(TEM-2) (biochemical pActivity 5.3); CYP1A2 (biochemical pActivity 6.6); CYP2C9 (biochemical pActivity 4.5)
PD227097: BLA(TEM-2) (biochemical pActivity 5.58); PYK (biochemical pActivity 4.65); RORC (biochemical pActivity 4.82)
PD032395: BLA(TEM-2) (biochemical pActivity 7.04)
PD195089: BLAC (inhibitor; covalent)
PD195093: BLAC (inhibitor; covalent)
PD195358: BLACTX-M-14 (inhibitor; covalent); FTSI (inhibitor; covalent)
PD193951: BLAGES-5 (inhibitor; covalent)
PD217496: BLAIMP-1 (biochemical pActivity 5.37)
ME1071: BLAIMP-1 (biochemical pActivity 6.39)
THIOGLYCOLIC ACID: BLAIMP-1 (biochemical pActivity 6.75)
MERCAPTOPROPIONIC ACID: BLAIMP-1 (biochemical pActivity 6.75)
PD008175: BLAIMP-1 (biochemical pActivity 8.05)
PD007998: BLAIMP-1 (biochemical pActivity 8.43)
ACETYLCYSTEINE: BLANDM-1 (biochemical pActivity 4.75)
D-CAPTOPRIL: BLANDM-1 (biochemical pActivity 4.9); DAPE (biochemical pActivity 4.38)
Metallo β-lactamase ligand 1: BLANDM-1 (biochemical pActivity 5.01; cellular pActivity 5.01)
BROMOPYRUVATE: BLANDM-1 (biochemical pActivity 5.59); ICL1 (biochemical pActivity 4.76); ICL (inhibitor; covalent)
Bismuth cation: BLANDM-1 (biochemical pActivity 5.72)
Bismuth cation: BLANDM-1 (biochemical pActivity 5.72)
DOTA: BLANDM-1 (biochemical pActivity 5.87)
NOTA: BLANDM-1 (biochemical pActivity 6.12)
PD217618: BLANDM-1 (biochemical pActivity 6.46); GUSB (biochemical pActivity 4.48); SLC40A1 (cellular pActivity 5.5)
KSP-1007: BLANDM-1 (biochemical pActivity 6.9)
MK-3402: BLANDM-1 (biochemical pActivity 9.59)
PD167800: BLANDM-1 (covalent; biochemical pActivity 4.89)
PD193862: BLANDM-1 (inhibitor; covalent)
PD193777: BLAOXA-33 (inhibitor; covalent)
PD194969: BLAOXA-33 (inhibitor; covalent)
PD194972: BLAOXA-33 (inhibitor; covalent)
PD194973: BLAOXA-33 (inhibitor; covalent)
PD194974: BLAOXA-33 (inhibitor; covalent)
PD195091: BLAOXA-33 (inhibitor; covalent)
DURLOBACTAM: BLAOXA-33 (inhibitor; covalent; drug target); BLACTX-M-14 (inhibitor); BLACTX-M-27 (inhibitor)
